# UMP salvage

Organism: Gallus gallus
Source: Gene Ontology annotations
Aspect: biological process
Evidence codes: IEA electronic annotation

Any process which produces UMP, uridine monophosphate, from derivatives of it (e.g. cytidine, uridine, cytosine) without de novo synthesis.

Genes annotated directly: involved in, IEA (4):
CDA, UCK1, UCK2, UPP1

Identifier: GO:0044206
Synonyms: UMP biosynthesis via nucleoside salvage pathway; UMP biosynthetic process via nucleoside salvage pathway
Parent terms: is a UMP biosynthetic process; is a pyrimidine ribonucleotide salvage
